Organism: Arabidopsis thaliana
Source: Gene Ontology annotations
Aspect: molecular function
Evidence codes: IMP mutant phenotype

Genes annotated directly (1):
- CYP98A8 (cytochrome P450, family 98, subfamily A, polypeptide 8): enables, IMP PMID:19779199

GO term: diferuloyl mono-(hydroxyferuloyl) spermidine meta-hydroxylase activity
Catalysis of the reaction: diferuloyl mono-(hydroxyferuloyl) spermidine + NADPH + O2 = monoferuloyl di-(hydroxyferuloyl) spermidine + NADP+ + H2O.
Identifier: GO:0072551
Parent terms: is a tri-(feruloyl or hydroxyferuloyl) spermidine meta-hydroxylase activity
